Organism: Homo sapiens
Source: Harmonizome dataset GO Biological Process Annotations 2023
Set type: biological process
Association: gene-biological process associations from curated gene annotations
Measurement: association by literature curation

Genes (14):
HEY2 KDR CEACAM1 RAP1A SORD TMEM100 HIF1AN CD34 ASB4 RIN2 HEY1 RRAS RAPGEF2 EMP2

Gene list: regulation of vasculogenesis
Any process that modulates the frequency, rate or extent of vasculogenesis. (Gene Ontology, GO_2001212)
Link: http://amigo.geneontology.org/amigo/term/GO_2001212
